# TG(20:3(5Z,8Z,11Z)/22:5(4Z,7Z,10Z,13Z,16Z)/22:5(7Z,10Z,13Z,16Z,19Z))

Organism: Homo sapiens
Source: Harmonizome dataset HMDB Metabolites of Enzymes
Set type: metabolite
Association: protein-metabolite associations by manual literature curation
Measurement: association by literature curation

Genes (34):
LIPA, APOA1, PNLIPRP2, MOGAT3, CETP, MTTP, LIPE, CES1, MGLL, PNLIP, P4HB, CPT1B, APOB, CPT2, LIPC, LIPF, PNPLA4, LIPG, PLB1, CEL, DGAT1, MOGAT1, DGAT2, PNLIPRP1, LPL,
PNPLA3, APOA4, APOA5, APOE, APOC3, SLC27A1, CPT1A, CD36, MOGAT2

Link: http://www.hmdb.ca/metabolites/HMDB51280
